Organism: Homo sapiens
Source: miEAA, miRTarBase mature

microRNAs (1):
hsa-miR-335-5p

microRNA set: RGS22
